GO term: integrin alpha1-beta1 complex
Species: Homo sapiens
Database: Gene Ontology annotations
Description: An integrin complex that comprises one alpha1 subunit and one beta1 subunit.
Identifier: GO:0034665
Synonyms: alpha1-beta1 integrin complex; VLA-1 complex
Parent terms: is a integrin complex
Aspect: cellular component
Evidence codes: IBA biological aspect of ancestor; IDA direct assay; NAS non-traceable author statement

Genes annotated directly (2):
- ITGA1 (integrin subunit alpha 1): part of, NAS PMID:22451694; IDA PMID:24823363; IBA
- ITGB1 (integrin subunit beta 1): part of, NAS PMID:22451694; IDA PMID:24823363
